Organism: Homo sapiens
Source: Harmonizome dataset GO Cellular Component Annotations 2023
Set type: cellular component
Association: gene-cellular component associations from curated gene annotations
Measurement: association by literature curation

Genes (19):
GJB4, GJA4, GJD4, GJA5, GJA9, GJB7, GJA3, GJA1, GJB5, GJD3, GJA8, GJC3, GJB1, GJB6, GJC2, GJB3, GJD2, GJB2, GJC1

Gene set: connexin complex
An assembly of six molecules of connexin, made in the Golgi apparatus and subsequently transported to the plasma membrane, where docking of two connexons on apposed plasma membranes across the extracellular space forms a gap junction. (Gene Ontology, GO_0005922)
Link: http://amigo.geneontology.org/amigo/term/GO:0005922
